Organism: Homo sapiens
Source: ChEA3 tissue library, fibroblast
Content: genes co-expressed with the factor in samples of this tissue

Co-expressed genes (300):
RPL19P18, AC108059.1, MED28P4, ZC4H2, IQCH, RPL7AP12, MYO5C, HIGD1AP5, SOCS5P4, ADGRG2, EPHA1, ARHGAP8, ACTG1P18, GABRB3, DUTP6, LYRM4, FGFR2, ARID3B, AASS, CHEK2, IGDCC3, FAM162A, SUMO2, SACK1F, RAB11FIP4,
NTPCR, SRSF7, F11R, LCK, PRSS8, CDH3, CORO2A, ACOT13, PCLAF, HLA-DOA, SDHAF4, KCP, ENSA, KIF21B, KNOP1, RTKN2, GNG4, GLS2, GCNT2, SERINC5, CGN, H3-3A, KCNK5, GDPD2, FGFBP3,
LSR, PCDH11X, B3GALT1, SALL2, LARGE2, NLGN4X, CXADR, CACNA2D2, ZFP42, RP11-93H10.1, GINS4, SET, RPL36P18, PRODH, PLAAT3, CDH1, NDUFA6, AIF1L, ATCAY, PRKX, CHST4, PLCXD1, PHC1, IQGAP2, LDHB,
LLGL2, EIF2S3, PFDN4, FGFR4, AP1M2, TMEM125, SST, CBX2, SORL1, MED28, OARD1, ST6GALNAC3, BICDL2, SLC16A1, GLDC, SPATA33, DENND1C, KCNQ2, UGT3A2, CLDN6, ACTN3, LSM6, KLHDC7A, CNMD, MFSD6L,
PLA2G3, FZD3, SLC7A8, HMGN3, VRTN, FHDC1, ACAP1, CFHR4, IGSF1, ARHGEF39, CCDC88C, TAF11, DEPDC1B, ADRA2B, KIRREL2, HPN, NUDCD2, SPINT1, DBF4B, SLC7A3, GALNT17, PIM2, RIMS4, IGSF21, COL26A1,
SOX13, PHAF1, SERF1A, ZCCHC9, GPC2, MRPS21, SNRPD3, LSM3, NUP210, PTPRZ1, UPF3AP2, CACNA1B, PLEKHH1, SLFN13, NKAIN1, KDM2B, RNF125, MTND2P38, PAFAH1B2, N4BP3, IRAK4, MRPS17, CCDC152, SYT2, BICDL1,
PROM1, SYNE4, KLHL23, PCDH1, DNAJC19, CTNNA2, TGIF2, ARL3, MAP7, CCNB1IP1, XTBD1, ZDHHC22, RPL37P3, TTYH1, SINHCAF, LRRN1, CHRNA5, TMT1AP1, VASH2, SMPDL3B, EPHX3, TUNAR, C1D, CENPH, RPL21P106,
LRRC61, PSIP1, UNC13A, TDRP, ADGRV1, RP11-484D4.3, TMEM97, SEM1, RBM8A, RP11-544M22.13, SYT6, ZNF846, GPRIN2, MTND4P13, SH3GL3, RPAIN, CISD2, POLR3G, SEMA4D, GCSH, ZNF347, KDR, FDFT1, CCN6, RAP2B,
RXFP1, PROKR1, SNRPN, NSL1, POLR2J, TMA7, RPA3, WNK2, MIS18A, PIPOX, PLEKHG4B, MTA3, MAL2, CRIP3, TOMM22, VANGL2, HCN4, LIN28B, RP11-267M23.6, COBL, WSCD1, LIN28A, MAMDC4, CAMKV, CRIPTO,
HMCN2, CLYBL, TPD52, ORC1, CD24, P2RY1, C14orf39, PLA2G2D, PGAM1P9, MYCN, CYP2S1, CDK18, PHB1, GRID2, ADD2, GRIK5, YBX2, PRSS45P, VWDE, CYP4F22, FBXO36, PLEKHG6, TMEM38B, RPL7AP57, EIF4E,
SCG3, DSC2, SEPHS1, HSD11B2, RP11-179A10.2, TESMIN, RPS23P9, RP11-452K12.6, UQCC3, MGME1, RPL17P1, HMGCR, TRIM24, PIF1, AP000349.1, AP000349.2, PAIP2B, BLOC1S1, CD37, GRM4, KDF1, CISD1, IGSF9, PATZ1, COXFA4,
ESRP1, TMEM151B, ZIC2, USP44, NASP, BMP7, SNRPF, NUP37, SALL4, NLN, COL11A2, CBLC, CREG2, CPVL, AC092570.4, AKAP7, STK26, NIPSNAP1, ANO9, DSG2, ERG28, CLDN7, RP4-728D4.3, CMSS1, CECR2

Transcription factor: CREB3L4 (cAMP responsive element binding protein 3 like 4)
